ZNF615 (zinc finger protein 615)
Homo sapiens, ChEA3 tissue library, fibroblast

Content: genes co-expressed with the factor in samples of this tissue

Co-expressed genes (300):
NR5A2, SCN3B, AP006285.1, AP006285.2, CTC-338M12.13, RANP2, CFAP418, RP11-368N21.1, FBXO3, GCC2, ZNF28, PHF6, ADH4, HNRNPH1, SNRPEP9, ADAM32, MARCHF7, SLC25A46, RAD17, KCNH6, ARID4B, PPIL3, GNG5, SSBP1, RP11-169L17.3,
RP11-453D21.1, C18orf32, ARL15, NDUFB5, SUB1, RP11-15B17.2, SDCBP, PSPH, UBLCP1, RP11-455G16.1, NPM1P10, HMGB1P22, RP11-80N2.2, NDUFA5, C1orf210, TRBJ2-5, RP11-91I11.1, AC073135.7, SEPTIN14P13, SEPTIN14P3, SEPT14P9, UBA5, SHPRH, DMRTC2, MFAP1,
ZNF747, RP11-435I10.5, LYPLAL1, RP11-521P1.1, SLC27A5, ZNF677, SKP1P1, GTF2H2, SEPTIN7, SULT2A1, PPP1R2, ZNF383, ZNF594, TBX6, SRFBP1, ZNF790, SPDYE10, IDI1, CTD-3006G17.2, CAPZA2, ZNF429, CTD-2311M21.2, ZNF430, PDCD6IPP2, ZNF844,
ZNF273, LAMTOR5, GSTM3P2, PPARGC1B, RP11-198M15.1, RPL39P34, BOLA3P2, ZNF91, HNRNPA1P30, TMF1, ARAP2, SCAF11, SLC30A2, RBM34, RBM39, AC073109.2, ANKAR, ZNF776, NSMCE1, CCDC144BP, TAF7, FRMD7, RPS24P6, TCEAL8, ZNF432,
OXR1, ZNF138, IHO1, HOATZ, AMN1, RP11-752P2.1, IGKV1OR2-1, OR2W6P, CCL22, SLC37A2, BP-21264C1.1, TRIAP1, RP11-510M2.7, RAB1A, RP5-1068B5.1, ETFRF1, CTCFL, LONP2, ARRDC5, RPL31P2, RPL7P14, XXBAC-BPG170G13.31, PCNAP1, FAM220A, HBP1,
XPA, MTRFR, ZNF224, ZNF543, RSBN1, MYBPHL, ECHDC1, PNPLA8, DCAF13, ZNF714, RP11-52B19.10, RO60, TSEN15, CYP17A1, ARF4, MAP2K4P1, IGFL2, ZNF451, SLC9B1, SETP21, PAIP1, PCDHB11, FAM9A, HADHAP1, PAIP2,
RAD1, MDM2, CCDC90B, INTS2, OR5B3, VNN3P, ZNF766, IL10, DNAJB9, CFAP299, CH507-145C22.2, SOSTDC1, AC005176.2, CAPS2, ZFAND6, REST, ZNF569, TOMM20P3, MORN2, VPS41, ZNF813, SPATA1, PPP2R3C, GTPBP10, THAP6,
KRT222, LYPD2, SENP7, HSPE1P6, SMG1P5, TEFM, GCSAML, C17orf75, ELOCP2, MMADHC, SKAP2, BHMT, NDFIP2, PIAS1, SBDS, PUS7L, OR7E39P, THUMPD2, MAB21L3, TTBK2, SDHD, NPM1P5, CALM2, KIF6, UQCRHL,
MPC2, MTND4P30, PCF11, BCAT1, OPHN1, C6orf141, DPY30, SNX2, FGD2, SH3BP5, PSMA3, ATF1P1, FITM2, KRT10, METTL5, SRSF3, ZNF260, LY96, RPL7P21, GOLGA6D, ZNF442, THUMPD1, ASNSP3, CLDN22, SPMIP10,
MIER3, ZNF43, GNRHR2, ZNF486, PHB1P1, MRPS30, HSPA4L, TMEM213, DPM1, BEX3, CD164, ATF7IP, NSUN3, SELENOF, NDUFA7, CYP46A1, HNRNPA1L3, RP3-364H10.1, ANKRD30A, MICU2, ZCCHC10, CTD-2345H1.1, FBXW7, ACTR6, MYLK3,
SOCS5P5, ZBTB8B, HNRNPH2, RP13-580B18.1, ZNF540, IFT81, CDH7, ZNF644, RPS24P8, KBTBD8, MARCHF2, SPATA7, TSEN2, AP000275.65, RP11-403P17.5, OCLN, SMN2, GPR155, GPR132, PFKFB1, ZNG1B, KCTD9P4, SUPV3L1, OR7E43P, MRPL32,
SMAD5, KLHL7, CYP4F11, NSUN6, GSTM1, C5AR1, RSPH3, DUSP11, OR9N1P, SH3BGRL, CYP8B1, RP11-702C7.1, USP47, USP46, FUNDC2P3, BRWD1, RIOK2, ATP6V1C1, HNRNPA3P5, RP11-96F8.1, LTB4R2, KRTAP25-1, ZBED11, RP11-1281K21.1, RP11-533F5.2
